Organism: Homo sapiens
Source: MSigDB 2026.2.Hs, Human Phenotype Ontology

Members (33):
- ABCA2 (ATP binding cassette subfamily A member 2)
- ABCG5 (ATP binding cassette subfamily G member 5)
- ABCG8 (ATP binding cassette subfamily G member 8)
- ALB (albumin)
- APOA2 (apolipoprotein A2)
- APOB (apolipoprotein B)
- APOE (apolipoprotein E)
- CELA2A (chymotrypsin like elastase 2A)
- CEP19 (centrosomal protein 19)
- CYP7A1 (cytochrome P450 family 7 subfamily A member 1)
- DYRK1B (dual specificity tyrosine phosphorylation regulated kinase 1B)
- EMD (emerin)
- EPHX2 (epoxide hydrolase 2)
- FHL1 (four and a half LIM domains 1)
- GHR (growth hormone receptor)
- LCAT (lecithin-cholesterol acyltransferase)
- LDLR (low density lipoprotein receptor)
- LDLRAP1 (low density lipoprotein receptor adaptor protein 1)
- LIPA (lipase A, lysosomal acid type)
- LMNA (lamin A/C)
- LPL (lipoprotein lipase)
- LRP6 (LDL receptor related protein 6)
- PCSK9 (proprotein convertase subtilisin/kexin type 9)
- PPP1R17 (protein phosphatase 1 regulatory subunit 17)
- SLC25A13 (solute carrier family 25 member 13)
- SLC7A7 (solute carrier family 7 member 7)
- SMPD1 (sphingomyelin phosphodiesterase 1)
- SYNE1 (spectrin repeat containing nuclear envelope protein 1)
- SYNE2 (spectrin repeat containing nuclear envelope protein 2)
- TMEM43 (transmembrane protein 43)
- TTPA (alpha tocopherol transfer protein)
- VMA12 (vacuolar ATPase assembly factor VMA12)
- VMA22 (vacuolar ATPase assembly factor VMA22)

Gene set: HP_ELEVATED_CIRCULATING_LDL_C_CONCENTRATION
Elevated circulating LDL-C concentration. The concentration of low-density lipoprotein cholesterol in the blood circulation is above the upper limit of normal. []
Exact source: HP:0003141
